Organism: Xenopus laevis
Source: Alliance of Genome Resources disease annotations
Evidence codes: IEA electronic annotation

Associated genes (2):
- cfh.L (complement factor H L homeolog): implicated via orthology, IEA based on CFH (Hsa)
- cfh.S (complement factor H S homeolog): implicated via orthology, IEA based on CFH (Hsa)

Disease: age related macular degeneration 4
An age related macular degeneration conferred by variation in the CFH gene on chromosome 1q31.
Identifier: DOID:0110017
Synonyms: ARMD4
Parent terms: is a age related macular degeneration
